Organism: Xenopus tropicalis
Source: Gene Ontology annotations
Aspect: biological process
Evidence codes: IEA electronic annotation

Genes annotated directly (1):
- adgrg6 (adhesion G protein-coupled receptor G6): acts upstream of or within, IEA

Further genes annotated to more specific terms (2):
- ahnak2 (AHNAK nucleoprotein 2)
- prx (periaxin)

GO term: Schwann cell differentiation
The process in which a relatively unspecialized cell acquires the specialized features of a Schwann cell. Schwann cells are found in the peripheral nervous system, where they insulate neurons and axons, and regulate the environment in which neurons function.
Identifier: GO:0014037
Parent terms: is a glial cell differentiation; part of peripheral nervous system development
Child terms with annotated genes: Schwann cell development (2)
